Compounds and their targets, DGIdb
Organism: Homo sapiens

PMID25980951-Compound-13: XIAP (TTD)
PMID25980951-Compound-14: XIAP (TTD)
PMID25980951-Compound-29: XIAP (TTD)
PMID25980951-Compound-33: XIAP (TTD)
PMID25980951-Compound-39: XIAP (TTD)
PMID25980951-Compound-11: XIAP (TTD)
PMID25980951-Compound-31: XIAP (TTD)
PMID25980951-Compound-45: XIAP (TTD)
APG-1387: XIAP (TTD)
PMID25980951-Compound-10: XIAP (TTD)
PMID25980951-Compound-26: XIAP (TTD)
PMID25980951-Compound-32: XIAP (TTD)
PMID25980951-Compound-40: XIAP (TTD)
HGS-1029: XIAP (TTD)
SMAC MIMETIC GDC-0917: XIAP (TdgClinicalTrial)
AEG35156, GEM 640: XIAP (TdgClinicalTrial)
SM-122: XIAP (inhibitor; DTC, GuideToPharmacology); BIRC2 (inhibitor; GuideToPharmacology); BIRC3 (inhibitor; GuideToPharmacology)
TOLINAPANT: XIAP (inhibitor; GuideToPharmacology); BIRC2 (inhibitor; GuideToPharmacology)
BDD-10103: XK (TTD)
ADCI: XK (TTD)
CARISBAMATE: XK (TTD)
Pachycarpine: XK (TTD)
NS-7: XK (TTD)
CROBENETINE HYDROCHLORIDE: XK (TTD)
Intravenous carbamazepine: XK (TTD)
COL-1077: XK (TTD)
GSK2339345: XK (TTD)
PIRMENOL: XK (TTD)
I.V. carbamazepine: XK (TTD)
AZD-3161: XK (TTD)
P-552-02: XK (TTD)
PILSICAINIDE: XK (TTD); AR (DTC); SCN5A (PharmGKB)
ZANAMIVIR: XK (inhibitor; ChEMBL)
LANINAMIVIR OCTANOATE: XK (inhibitor; ChEMBL)
PERAMIVIR ANHYDROUS: XK (inhibitor; ChEMBL)
APSTATIN: XPNPEP1 (inhibitor; GuideToPharmacology); XPNPEP2 (inhibitor; GuideToPharmacology)
COMPOUND 6 [PMID: 10395480]: XPNPEP2 (inhibitor; GuideToPharmacology)
LEPTOMYCIN B: XPO1 (DTC)
GONIOTHALAMIN: XPO1 (DTC); AXL (DTC)
OSTHOLE: XPO1 (DTC); CYP3A4 (DTC); TRPV3 (blocker; GuideToPharmacology)
